Organism: Homo sapiens
Source: Alliance of Genome Resources disease annotations
Evidence codes: IAGP association of genotype and phenotype

Associated genes (1):
- LAMB1 (laminin subunit beta 1): implicated, IAGP

Disease: adult-onset leukoencephalopathy without lacunae
A leukodystrophy characterized by a diffuse vascular leukoencephalopathy without lacunar infarct and a hippocampal type of memory defect with onset in the sixth to seventh decade that has material basis in heterozygous mutation in the LAMB1 gene on chromosome 7q31.
Identifier: DOID:0070722
Synonyms: leukoencephalopathy without lacunae, adult-onset; LUCAO
Parent terms: is a autosomal dominant disease; is a leukodystrophy
